GO term: gamma-aminobutyric acid transmembrane transporter activity
Species: Rattus norvegicus
Database: Gene Ontology annotations
Description: Enables the transfer of gamma-aminobutyric acid from one side of a membrane to the other. Gamma-aminobutyric acid is 4-aminobutyrate (GABA).
Identifier: GO:0015185
Synonyms: 4-aminobutanoate transporter activity; 4-aminobutyrate transporter activity; GABA transporter activity
Parent terms: is a amino acid transmembrane transporter activity; is a carboxylic acid transmembrane transporter activity
Child terms with annotated genes: gamma-aminobutyric acid:sodium:chloride symporter activity (6); gamma-aminobutyric acid:proton symporter activity (2); gamma-aminobutyric acid:proton antiporter activity (1)
Aspect: molecular function
Evidence codes: IDA direct assay; IEA electronic annotation; IGI genetic interaction; IMP mutant phenotype; ISO sequence orthology

Genes annotated directly (6):
- Nherf1 (NHERF family PDZ scaffold protein 1): contributes to, IGI with Nherf1 (occurs in plasma membrane; has target start location external side of plasma membrane; has target end location cytoplasmic side of plasma membrane) PMID:29491210
- Slc32a1 (solute carrier family 32 member 1): enables, IMP PMID:19843525
- Slc6a1 (solute carrier family 6 member 1): enables, ISO
- Slc6a13 (solute carrier family 6 member 13): enables, IDA (has target start location external side of plasma membrane; has target end location cytoplasmic side of plasma membrane; part of gamma-aminobutyric acid import) PMID:21997971; IMP (has target start location external side of plasma membrane; has target end location cytoplasmic side of plasma membrane; part of gamma-aminobutyric acid import) PMID:22678999
- Slc6a6 (solute carrier family 6 member 6): enables, IDA (has target start location external side of plasma membrane; has target end location cytoplasmic side of plasma membrane; part of gamma-aminobutyric acid import) PMID:18501699; IGI with Nherf1 (occurs in plasma membrane; has target start location external side of plasma membrane; has target end location cytoplasmic side of plasma membrane) PMID:29491210; ISO
- Slc7a14 (solute carrier family 7, member 14): enables, IEA; ISO

Further genes annotated to more specific terms (5):
Slc36a1, Slc36a2, Slc6a11, Slc6a12, Slc6a8
